MetJ iModulon
Escherichia coli K-12 MG1655, iModulonDB, dataset precise815

Regulator: MetJ
Category: Amino Acid Metabolism
Overlap with the known regulon: precision 29%, recall 71%
Method: independent component analysis of an RNA expression compendium
Expression variance explained: 0.75%

Member genes:
- metQ (b0197): L-methionine/D-methionine ABC transporter membrane anchored binding protein [Inorganic ion transport and metabolism]
- metI (b0198): L-methionine/D-methionine ABC transporter membrane subunit [Inorganic ion transport and metabolism]
- metN (b0199): L-methionine/D-methionine ABC transporter ATP binding subunit [Inorganic ion transport and metabolism]
- mmuP (b0260): S-methyl-L-methionine transporter [Amino acid transport and metabolism]
- mmuM (b0261): homocysteine S-methyltransferase [Amino acid transport and metabolism]
- hcxA (b0599): hydroxycarboxylate dehydrogenase A [Energy production and conversion]
- ybdL (b0600): methionine-oxo-acid transaminase, PLP-dependent [Amino acid transport and metabolism]
- metK (b2942): methionine adenosyltransferase [Coenzyme transport and metabolism]
- metC (b3008): cystathionine beta-lyase/L-cysteine desulfhydrase [Amino acid transport and metabolism]
- metR (b3828): DNA-binding transcriptional dual regulator MetR [Transcription]
- metE (b3829): cobalamin-independent homocysteine transmethylase [Amino acid transport and metabolism]
- yiiX (b3937): putative lipid binding hydrolase [Function unknown]
- metJ (b3938): DNA-binding transcriptional repressor MetJ [Transcription]
- metB (b3939): O-succinylhomoserine(thiol)-lyase/O-succinylhomoserine lyase [Amino acid transport and metabolism]
- metL (b3940): fused aspartate kinase/homoserine dehydrogenase 2 [Amino acid transport and metabolism]
- metF (b3941): 5,10-methylenetetrahydrofolate reductase [Amino acid transport and metabolism]
- metA (b4013): homoserine O-succinyltransferase [Amino acid transport and metabolism]
